# positive regulation of cellular component organization

Organism: Canis lupus familiaris
Source: Gene Ontology annotations
Aspect: biological process
Further genes annotated only to more specific terms: 573
Evidence codes: IEA electronic annotation

Any process that activates or increases the frequency, rate or extent of a process involved in the formation, arrangement of constituent parts, or disassembly of cell structures, including the plasma membrane and any external encapsulating structures such as the cell wall and cell envelope.

Genes annotated directly: involved in, IEA (12):
LOC119866928, ARAP1, A0A8I3P5T9, LOC403934, HDAC6, HIP1R, PTPRJ, P2RX7, GRN, CDC42, ADD1, INSR

Identifier: GO:0051130
Synonyms: positive regulation of cell organisation; up regulation of cell organization; up-regulation of cell organization; upregulation of cell organization
Parent terms: is a positive regulation of cellular process; is a regulation of cellular component organization
Regulates: positively regulates cellular component organization
Child terms with annotated genes: positive regulation of organelle organization (270); positive regulation of very-low-density lipoprotein particle remodeling (2); positive regulation of protein-containing complex assembly (112); positive regulation of cell projection organization (144); positive regulation of protein-containing complex disassembly (28); positive regulation of endocytosis (85); positive regulation of synapse structural plasticity (2); positive regulation of syncytium formation by plasma membrane fusion (8); positive regulation of phospholipid translocation (2); positive regulation of synapse maturation (5); positive regulation of inclusion body assembly (1); positive regulation of cell-substrate junction organization (9); positive regulation of hyaluranon cable assembly (2); positive regulation of presynaptic membrane organization (1); positive regulation of synaptic vesicle membrane organization (8); positive regulation of cell junction assembly (45); positive regulation of supramolecular fiber organization (101); positive regulation of extracellular matrix organization (11); positive regulation of iron-sulfur cluster assembly (1); positive regulation of adherens junction organization (2); positive regulation of membrane tubulation (2); positive regulation of neuromuscular junction development (1); positive regulation of tight junction disassembly (1); positive regulation of membrane invagination (5); positive regulation of mitotic nuclear envelope disassembly (1); positive regulation of blood microparticle formation (2)
